Gene set: colonic mucosa
Species: Homo sapiens
Database: Harmonizome dataset TISSUES Curated Tissue Protein Expression Evidence Scores
Set type: tissue
Association: protein-tissue associations by integrating evidence from manual literature curation
Measurement: association by literature curation

Genes (50):
AHCYL2, ANKRD49, ARHGAP8, ARHGEF38, ASAP3, BTNL3, CCHCR1, CEACAM7, CERS6, CES3, DOCK10, ELP6, FBXL12, GDPD2, GPATCH4, HDAC11, IL17RE, KRT24, LRRFIP2, MEPCE, MFSD11, MICAL1, MS4A12, MUC12, MUC3A,
MUC4, ODAPH, P4HTM, PAQR5, PGPEP1, PIGG, PPP1R14D, PRDM10, PRRC2C, PYCARD, PYY, RHOF, RNF186, SLC38A12, ST13, STAP2, TADA3, TASP1, TMEM134, TMEM214, TOR4A, TRMO, TRMT1, WDR55, ZNF3
